Set: abnormality of upper limb joint
Species: Homo sapiens
Database: Harmonizome dataset HPO Gene-Disease Associations
Link: http://compbio.charite.de/hpoweb/showterm?id=HP:0009810
Set type: phenotype
Association: gene-phenotype associations by mapping disease genes to disease phenotypes
Measurement: association by data aggregation

Genes (277):
A2ML1 ABCD3 ACTG2 ADAMTSL2 AKT1 ALG3 ALX3 AMER1 ANTXR2 ARID1A ARID1B ASXL1 ATP7A ATR B3GALT6 B3GAT3 B3GLCT B4GALT7 BAZ1B BCOR BCR BMP4 BMPR1B BPNT2 BRAF
CANT1 CCBE1 CCDC8 CCN6 CD96 CDC6 CDH3 CDT1 CHRNA1 CHRND CHRNG CHST3 CHSY1 CLCF1 CLCN5 CLIP2 CNTN1 COL11A1 COL11A2 COL12A1 COL17A1 COL27A1 COL2A1 COL6A1 COL6A2
COL6A3 COLEC11 COMP CPT2 CREBBP CRKL CRLF1 CTDP1 CUL7 CYP26B1 CYP27B1 CYP2R1 DDR2 DES DHCR24 DHODH DLL3 DOK7 DYM EBP ECE1 ECEL1 EFNB1 EIF2AK3 ELN
EMD EMG1 ERCC1 ERCC2 ERCC5 ERCC6 ESCO2 EVC EVC2 EXT1 EXT2 EZH2 FAT4 FBLN1 FBN1 FBN2 FERMT1 FGD1 FGF10 FGF16 FGF9 FGFR1 FGFR2 FGFR3 FLNA
FLNB FLVCR1 FNBP4 GABRD GALNS GDF5 GHR GJA1 GJB2 GLB1 GLE1 GLI3 GNPTAB GPC3 GPC4 GPC6 GSC GTF2I GTF2IRD1 HDAC8 HES7 HOXA11 HOXA13 HOXD13 HRAS
HSPG2 HUWE1 IDUA IFITM5 IGHMBP2 IHH IKBKG ITGB4 KAT6B KCNAB2 KDM5C KIF22 KRAS L1CAM LAMA3 LAMB3 LAMC2 LARGE1 LFNG LIFR LIMK1 LMBR1 LMNA LMX1B LRP4
MAFB MAP2K1 MAP2K2 MAPK1 MASP1 MATN3 MBTPS2 MED12 MEGF10 MESP2 MIPOL1 MMP13 MMP14 MMP2 MYBPC1 MYH3 NAA10 NF1 NIN NIPBL NLRP3 NOD2 NOG NOTCH2 NPR2
NRAS NSD1 OBSL1 OCRL ORC1 ORC4 ORC6 PAX3 PCNT PEX1 PEX5 PHGDH PIEZO2 PIGL PIGV PITX1 PLEKHG5 PLOD2 PLOD3 POR PORCN PQBP1 PRDM16 PRG4 PRKAR1A
PSMB8 PTDSS1 PTEN PTH1R PTPN11 PYCR1 RAB23 RAD21 RAF1 RAPSN RBM8A RECQL4 RFC2 RIT1 RMRP RNU4ATAC ROR2 RUNX2 SALL4 SCARF2 SETBP1 SF3B4 SH3PXD2B SHH SHOC2
SHOX SIL1 SKI SLC16A2 SLC26A2 SLC29A3 SLC34A3 SLC35A3 SLC35D1 SLC39A13 SLCO5A1 SMARCA4 SMARCB1 SMARCE1 SMC1A SMC3 SMOC1 SOS1 SOX11 SRCAP SRD5A3 SULF1 TBL2 TBX15 TBX22
TBX3 TBX5 TCTN3 TFAP2A TFAP2B TGFBR1 TGFBR2 TMEM70 TNNI2 TNNT3 TNXB TP63 TPM2 TRPS1 TRPV4 TUBB3 TWIST1 UBA1 UPF3B UROS VDR VPS13B WNT5A WNT7A XYLT1
ZDHHC9 ZMPSTE24
